GO term: lipoate-protein ligase activity
Species: Schizosaccharomyces pombe
Database: Gene Ontology annotations
Description: Catalysis of the lipoylation of a protein in two steps: ATP + (R)-lipoate + a [lipoyl-carrier protein]-L-lysine = a [lipoyl-carrier protein]-N6-(lipoyl)lysine + AMP + diphosphate (overall reaction): (1) ATP + (R)-lipoate = lipoyl-AMP + diphosphate; (2) lipoyl-AMP + a [lipoyl-carrier protein]-L-lysine = a [lipoyl-carrier protein]-N6-(lipoyl)lysine + AMP.
Identifier: GO:0016979
Parent terms: is a acid-ammonia (or amide) ligase activity; is a catalytic activity, acting on a protein
Aspect: molecular function
Evidence codes: IEA electronic annotation

Genes annotated directly (1):
- aim22 (lipoate-protein ligase A): enables, IEA
